# nuclear receptor binding

Organism: Mus musculus
Source: Gene Ontology annotations
Aspect: molecular function
Evidence codes: IBA biological aspect of ancestor; IDA direct assay; IEA electronic annotation; IPI physical interaction; ISO sequence orthology; ISS sequence or structural similarity

Binding to a nuclear receptor protein. Nuclear receptor proteins are DNA-binding transcription factors which are regulated by binding to a ligand.

Genes annotated directly (27):
- Nsd1 (nuclear receptor-binding SET-domain protein 1): enables, IEA
- Cry1 (cryptochrome circadian regulator 1): enables, IPI with UniProtKB:P04150 PMID:22170608; IPI with Nr3c1 PMID:22170608; IPI with UniProtKB:P10275 PMID:22170608; IPI with UniProtKB:P35398 PMID:22170608; 3 more
- Mecr (mitochondrial trans-2-enoyl-CoA reductase): enables, ISO PMID:9795230
- Trim24 (tripartite motif-containing 24): enables, IDA PMID:15322135
- Ncoa7 (nuclear receptor coactivator 7): enables, ISS; IEA; ISO
- Slc30a9 (solute carrier family 30 (zinc transporter), member 9): enables, IPI with Ar (has input Ar) PMID:15988012; IPI with Esr1 (has input Esr1) PMID:15988012; IPI with Ncoa2 (has input Ncoa2) PMID:15988012
- Crx (cone-rod homeobox): enables, IPI with Rorb PMID:16574740
- Nr1i2 (nuclear receptor subfamily 1, group I, member 2): enables, IEA
- C1d (C1D nuclear receptor co-repressor): enables, IDA PMID:9405624
- Smarce1 (SWI/SNF related BAF chromatin remodeling complex subunit E1): enables, IBA; IEA; ISO
- Bud31 (BUD31 homolog): enables, ISS; IEA; ISO
- Ncoa1 (nuclear receptor coactivator 1): enables, IEA; IBA; ISO
- Ncoa2 (nuclear receptor coactivator 2): enables, IEA; IBA; ISO
- Med1 (mediator complex subunit 1): enables, IPI with Rara PMID:9325263; IEA; ISO
- Ctnnb1 (catenin beta 1): enables, IPI with Rora PMID:14687547; IBA; IEA; ISO
- Trip4 (thyroid hormone receptor interactor 4): enables, ISS; IEA; ISO
- Snw1 (SNW domain containing 1): enables, ISS; ISO
- Nrbf2 (nuclear receptor binding factor 2): enables, ISO; ISO PMID:10786636
- Tacc2 (transforming, acidic coiled-coil containing protein 2): enables, IBA; ISO PMID:15207008
- Per2 (period circadian clock 2): enables, IPI with Ppara PMID:20159955; IPI with Hnf4a PMID:20159955; IPI with Thra PMID:20159955; IPI with Nr4a2 PMID:20159955; 2 more
- Nr0b2 (nuclear receptor subfamily 0, group B, member 2): enables, IBA
- Isl1 (ISL1 transcription factor, LIM/homeodomain): enables, ISO; IEA
- Jund (jun D proto-oncogene, AP-1 transcription factor subunit): enables, ISO; IEA
- Jup (junction plakoglobin): enables, IBA
- Cry2 (cryptochrome circadian regulator 2): enables, IPI with UniProtKB:P04150 PMID:22170608; IPI with Nr3c1 PMID:22170608
- Nr0b1 (nuclear receptor subfamily 0, group B, member 1): enables, IBA; IEA; ISO
- Ncoa3 (nuclear receptor coactivator 3): enables, IEA; IBA; ISO

Genes annotated directly: enables, IEA; ISO (11):
- Ep300 (E1A binding protein p300)
- Hif1a (hypoxia inducible factor 1, alpha subunit)
- Myod1 (myogenic differentiation 1)
- Ncor1 (nuclear receptor co-repressor 1)
- Nrip1 (nuclear receptor interacting protein 1)
- Ppargc1a (peroxisome proliferative activated receptor, gamma, coactivator 1 alpha)
- Prox1 (prospero homeobox 1)
- Sirt1 (sirtuin 1)
- Smad3 (SMAD family member 3)
- Smarcd3 (SWI/SNF related BAF chromatin remodeling complex subunit D3)
- Tada3 (transcriptional adaptor 3)

Genes annotated directly: enables, ISO (10):
- Actn4 (actinin alpha 4)
- Arid1a (AT-rich interaction domain 1A)
- Asah1 (N-acylsphingosine amidohydrolase 1)
- Bcas3 (BCAS3 microtubule associated cell migration factor)
- Lrp2 (low density lipoprotein receptor-related protein 2)
- Ncor2 (nuclear receptor co-repressor 2)
- Tacc1 (transforming, acidic coiled-coil containing protein 1)
- Taf1 (TATA-box binding protein associated factor 1)
- Tcf7l2 (transcription factor 7 like 2, T cell specific, HMG box)
- Uba3 (ubiquitin-like modifier activating enzyme 3)

Further genes annotated to more specific terms (107):
Hmga1, Nr4a2, Park7, Rarb, Cebpb, Pagr1a, Med30, Ddx54, Med4, Kdm1a, Nup62, Daxx, Gtf2b, Tcf21, Foxp1, Sumo2, Prmt2, Nr4a1, Taf11, Hsd17b10, Wbp2, Gtf2h1, Cnot1, Rnf14, Thrap3,
Vdr, Ar, Dcaf13, Rxrb, Rnf4, Kdm4c, Brd8, Med13, Uimc1, Pik3r1, Dnaaf4, Lats1, Lcor, Nr1h3, Med17, Foxh1, Nr1h2, Ppid, Tob2, Grm1, Foxp2, Arid5a, Fus, Prpf6, Trip12,
Stat5b, Nr4a3, Src, Taf7, Med24, Parp1, Lrif1, Smarca4, Med16, Rxra, Arrb1, Rarg, Ets2, Zbtb7a, Hr, Pparg, Med12, Strn, Padi2, Dnmt1, Ccdc62, Srarp, Pkn1, Psmc3ip, Taf10,
Kdm3a, Kdm5d, Esr1, Nr1h4, Ywhah, Ipo13, Calr, Flt3, Fkbp4, Foxl2, Ppargc1b, Lef1, Ncoa6, Pramel13, Nkx3-1, Ctbp2, Tmf1, Pias2, Wipi1, Prkcb, Dcaf1, Trim68, Stat3, Rnf6, Med25,
Trerf1, Mms19, Tgfb1i1, Ddx5, Asxl1, Zfp366, Pcna

Identifier: GO:0016922
Synonyms: ligand-dependent nuclear receptor binding; nuclear hormone receptor binding
Parent terms: is a RNA polymerase II-specific DNA-binding transcription factor binding
Child terms with annotated genes: nuclear estrogen receptor binding (51); nuclear mineralocorticoid receptor binding (1); nuclear progesterone receptor binding (2); nuclear glucocorticoid receptor binding (20); nuclear vitamin D receptor binding (9); nuclear retinoic acid receptor binding (34); nuclear thyroid hormone receptor binding (29); nuclear androgen receptor binding (32)
